Organism: Homo sapiens
Source: Harmonizome dataset Pathway Commons Protein-Protein Interactions
Set type: interacting protein
Association: protein-protein associations from low-throughput or high-throughput protein-protein interaction data
Measurement: association by data aggregation

Genes (92):
ABCC3, ABHD16A, ACER3, ACO2, ACTG1, ACTG2, AGR2, AIFM1, ALDOA, ANXA2, ANXA6, APRT, ARAF, ASS1, CAB39L, CAPN5, CDC34, CDKN1A, CKAP4, CKB, CLIC1, COPA, CTSB, CUL1, CUTA,
DDX47, DES, DUSP1, EEF1G, EEF2, EIF2A, EIF3A, EIF3F, ELP6, EXOC3, FBXO25, FCGBP, FLNB, FLNC, GABARAP, GSTP1, HSD17B3, IGKC, IL20RA, KDM2A, KHDRBS3, LGALS4, MAP2K6, MLH1, MUC2,
MYBPC3, MYL6, MYOG, NCF4, NDFIP2, NDRG1, NDUFS8, NONO, NT5C3B, PARP12, PARVA, PLPP2, PMS2, PTGDS, PTP4A2, PTPRH, RAD23B, RAPGEFL1, RBX1, RPS16, RPS2, RPS5, RRBP1, SEC61A1, SELENBP1,
SERPINB5, SERPINF1, SKP1, SLC25A23, SPTAN1, SQSTM1, STAP2, TAGLN, TMSB4X, TPRG1L, TRIM23, TXN2, UBC, UBE2D3, VAMP8, VPS51, ZER1

Set: FBXO32
F-box protein 32. This gene encodes a member of the F-box protein family which is characterized by an approximately 40 amino acid motif, the F-box. The F-box proteins constitute one of the four subunits of the ubiquitin protein ligase complex called SCFs (SKP1-cullin-F-box), which function in phosphorylation-dependent ubiquitination. The F-box proteins are divided into 3 classes: Fbws containing WD-40 domains, Fbls containing leucine-rich repeats, and Fbxs containing either different protein-protein interaction modules or no recognizable motifs. The protein encoded by this gene belongs to the Fbxs class and contains an F-box domain. This protein is highly expressed during muscle atrophy, whereas mice deficient in this gene were found to be resistant to atrophy. This protein is thus a potential drug target for the treatment of muscle atrophy. Alternative splicing results in multiple transcript variants encoding different isoforms. [provided by RefSeq, Jun 2011] (NCBI Entrez Gene Database, 114907)
Link: http://www.ncbi.nlm.nih.gov/gene/114907
